Metaphyseal anadysplasia
Homo sapiens, Orphanet rare diseases and associated genes

A rare form of metaphyseal dysplasia characterized by short stature, rhizomelic micromelia and a mild varus deformity of the legs evident from the first months of life, that is associated with radiological features of severe metaphyseal changes (irregularities, widening and marginal blurring) in long bones, most prominent in proximal femurs, and generalized osteopenia, and that usually spontaneously resolves by the age of three years. Severe autosomal dominant and milder recessive variants have been observed.

Identifier: ORPHA:1040
Parent terms: is a Multiple metaphyseal dysplasia

Associated genes (2):
- MMP9 (matrix metallopeptidase 9): disease-causing germline mutation(s) (loss of function), PMID:19615667
- MMP13 (matrix metallopeptidase 13): disease-causing germline mutation(s) (loss of function), PMID:19615667 PMID:24781753 | disease-causing germline mutation(s) (gain of function), PMID:19615667 PMID:24781753
